Organism: Rattus norvegicus
Source: miEAA, GO Annotations indirect mature

microRNAs (1):
- rno-miR-7a-5p

microRNA set: plasminogen activation (GO:0031639)
